lexA iModulon
Salmonella enterica Typhimurium LT2, iModulonDB, dataset core

Regulator: lexA
Category: Uncharacterized
Overlap with the known regulon: precision 29%, recall 58%
Method: independent component analysis of an RNA expression compendium
Expression variance explained: 0.57%

Member genes:
- polB (STM0097): DNA polymerase II [Replication, recombination and repair]
- dinP (STM0313): DNA polymerase IV [Replication, recombination and repair]
- STM1008: Gifsy-2 prophage protein [Function unknown]
- sulA (STM1071): suppressor of lon [Cell cycle control, cell division, chromosome partitioning]
- msgA (STM1241): macrophage survival gene; reduced mouse virulence [Function unknown]
- STM1309: putative nuclease subunit of the excinuclease complex [Replication, recombination and repair]
- yebE (STM1880): putative inner membrane protein [Function unknown]
- yebF (STM1881): putative periplasmic protein [Function unknown]
- yebG (STM1882): DNA damage-inducible gene in SOS regulon, dependent on cyclic AMP and H-NS [Function unknown]
- ruvB (STM1894): Holliday junction helicase, subunit B [Nucleotide transport and metabolism]
- ruvA (STM1895): Holliday junction helicase subunit A [Replication, recombination and repair]
- umuC (STM1997): error-prone repair protein [Replication, recombination and repair]
- umuD (STM1998): error-prone repair: SOS-response transcriptional repressor [Transcription]
- yeeA (STM2060): putative inner membrane protein [Function unknown]
- sbmC (STM2061): DNA gyrase inhibitor [Replication, recombination and repair]
- STM2137: putative cytoplasmic protein
- STM2240: putative cytoplasmic protein [Defense mechanisms]
- STM2627: Gifsy-1 prophage protein
- recN (STM2684): protein used in recombination and DNA repair [Replication, recombination and repair]
- recA (STM2829): DNA strand exchange and recombination protein [Replication, recombination and repair]
- rtcR (STM3522): sigma N (sigma 54)-dependent regulator of rtcBA expression [Transcription]
- STM4032: putative acetyl esterase [Lipid transport and metabolism]
- lexA (STM4237): SOS response regulator [Transcription]
- dinF (STM4238): DNA-damage-inducible protein F [Defense mechanisms]
